# PRKACG

Organism: Homo sapiens
Source: Harmonizome dataset Pathway Commons Protein-Protein Interactions
Set type: interacting protein
Association: protein-protein associations from low-throughput or high-throughput protein-protein interaction data
Measurement: association by data aggregation

protein kinase, cAMP-dependent, catalytic, gamma. Cyclic AMP-dependent protein kinase (PKA) consists of two catalytic subunits and a regulatory subunit dimer. This gene encodes the gamma form of its catalytic subunit. The gene is intronless and is thought to be a retrotransposon derived from the gene for the alpha form of the PKA catalytic subunit. [provided by RefSeq, Jul 2008] (NCBI Entrez Gene Database, 5568)

Genes (111):
ABCC8, ADCY1, ADCY10, ADCY2, ADCY3, ADCY4, ADCY5, ADCY6, ADCY7, ADCY8, ADCY9, AKAP1, AKAP11, AKAP19, AKAP5, AKAP7, AKAP9, AQP2, CACNA1A, CACNA1B, CACNA1E, CACNB1, CDK17, CDK5RAP2, CETP,
CREB1, CREB3, CREB3L1, CREB3L2, CREB3L3, CREB3L4, CREB5, CSF2, CSF2RA, CSF2RB, DCAF7, DYNLL1, DYRK1A, FN1, FYN, GLI1, GLI2, GLI3, GPR161, GRM2, GRM3, GSK3A, GSK3B, HMGN1, HSP90AA1,
HSP90AB1, IL3, IL3RA, ITGA4, ITGB1, ITPR1, ITPR2, ITPR3, JAK2, KCNB1, KCNC2, KCNG2, KCNJ11, KCNK3, KCNK9, KCNS3, KDR, LIPE, MAPRE1, MLXIPL, NCK1, NCK2, NOS3, NXPE4, PALM2AKAP2,
PDC, PDE4B, PDE4DIP, PFKFB1, PHKA1, PHKA2, PHKB, PHKG1, PHKG2, PLIN1, PPP1R1B, PRKACA, PRKACB, PRKAR1A, PRKAR1B, PRKAR2A, PRKAR2B, PRKCB, PXN, RAP1GAP2, RYR2, SNAP23, SNAP25, SNAP29, STX3,
SUFU, TNP1, TNP2, UBC, VAMP1, VAMP2, VAMP3, VAMP8, VAPA, VAPB, VEGFA

Link: http://www.ncbi.nlm.nih.gov/gene/5568
